# YD15

Organism: Homo sapiens
Source: Harmonizome dataset CCLE Cell Line Gene Expression Profiles
Set type: cell line
Association: gene-cell line associations by differential expression of gene across cell lines
Measurement: gene expression by microarray

cell line derived from salivary_gland (Cancer Cell Line Encyclopedia)

High expression (124):
PTPN2, PPP4R1, QSER1, NAT10, NDC80, TCP11L1, AFG3L2, JADE2, CAPRIN1, SH2D5, CSTF3, USP14, SEH1L, HMGA2, ENOSF1, RNMT, KCNS1, THOC1, HSPA8, ZSCAN12P1, PSMG2, LOC100506731, RAD51B, FBXO3, HIPK3,
RNASE7, EIF3M, CEP192, CD59, MYL12B, METTL4, RASAL2, TRIML2, CFAP251, AJUBA, TTC41P, TUBB6, PDHX, LOC100506718, CEP76, ATP6V1H, ZNF165, RALBP1, CD44, LINC00294, PRRG4, RAB12, SNTN, SOX15, SLC37A2,
MCM4, KIZ, POLM, LOC100507033, FLII, KIF13A, YES1, CLHC1, LPAR3, TAB3, MGME1, SPIRE1, COL17A1, TWSG1, CFAP74, COMMD9, MIMS1, TERB2, MMP27, FST, KRABD1, PSMD2, ALOX15B, RPS6KA4, CHRNB1,
SLC26A7, SMCHD1, CCNB1, WFDC5, ANKRD12, DYNC2H1, CYB5D1, BIRC5, KCNJ5-AS1, XDH, FLJ37201, TYMS, TNK1, FEZ1, MIR205, GNPDA1, MED11, NCAPG2, GSDMD, TDRD5, LCOR, MCOLN3, SACK1D, MRPL15, CSKMT,
CENPI, EHF, ERCC6L, KIAA0753, FAM111A, PI4K2A, FGFBP1, TK1, BID, FJX1, LOC285889, TRIM44, OR2B3, PSMD12, TIMM22, MAGEB1, TUBA1C, CCN6, ATR, ASB17, SRBD1, AP4S1, TAS2R39, LOC286178

Low expression (102):
- NUFIP2 (nuclear FMR1 interacting protein 2)
- ZNF780B (zinc finger protein 780B)
- RRAGA (Ras related GTP binding A)
- TAOK1 (TAO kinase 1)
- DIO3OS (DIO3 opposite strand upstream RNA)
- ZNF396 (zinc finger protein 396)
- TBL1Y (transducin beta like 1 Y-linked)
- SPINK6 (serine peptidase inhibitor Kazal type 6)
- ZNF132 (zinc finger protein 132)
- ZBTB20-AS1 (ZBTB20 antisense RNA 1)
- SYNGR4 (synaptogyrin 4)
- CSPG5 (chondroitin sulfate proteoglycan 5)
- ZNF862 (zinc finger protein 862)
- SH3BP5L (SH3 binding domain protein 5 like)
- ZNF680 (zinc finger protein 680)
- GHDC (GH3 domain containing)
- CACNA1D (calcium voltage-gated channel subunit alpha1 D)
- COX6C (cytochrome c oxidase subunit 6C)
- ATP6V1G2 (ATPase H+ transporting V1 subunit G2)
- KCNJ11 (potassium inwardly rectifying channel subfamily J member 11)
- GREB1 (growth regulating estrogen receptor binding 1)
- NDUFA3 (NADH:ubiquinone oxidoreductase subunit A3)
- STGC3
- TSPYL6 (TSPY like 6)
- NPY (neuropeptide Y)
- TBL1X (transducin beta like 1 X-linked)
- KCNJ14 (potassium inwardly rectifying channel subfamily J member 14)
- SCRG1 (stimulator of chondrogenesis 1)
- DISP1 (dispatched RND transporter family member 1)
- GPT (glutamic--pyruvic transaminase)
- PRX (periaxin)
- CCDC92 (coiled-coil domain containing 92)
- TNRC6C (trinucleotide repeat containing adaptor 6C)
- PTOV1 (PTOV1 extended AT-hook containing adaptor protein)
- ZDHHC14 (zDHHC palmitoyltransferase 14)
- SLC26A4 (solute carrier family 26 member 4)
- KDM4B (lysine demethylase 4B)
- CYB5A (cytochrome b5 type A)
- CCDC106 (coiled-coil domain containing 106)
- ZSCAN16 (zinc finger and SCAN domain containing 16)
- ZNF69 (zinc finger protein 69)
- NSF (N-ethylmaleimide sensitive factor, vesicle fusing ATPase)
- HDAC4 (histone deacetylase 4)
- DCP1B (decapping mRNA 1B)
- FAAP20 (FA core complex associated protein 20)
- RAPSN (receptor associated protein of the synapse)
- NAT14 (N-acetyltransferase 14 (putative))
- CYP3A5 (cytochrome P450 family 3 subfamily A member 5)
- SMCO4 (single-pass membrane protein with coiled-coil domains 4)
- OR2B6 (olfactory receptor family 2 subfamily B member 6)
- BTBD9 (BTB domain containing 9)
- TOX3 (TOX high mobility group box family member 3)
- SMCR5 (Smith-Magenis syndrome chromosome region, candidate 5)
- FARP2 (FERM, ARH/RhoGEF and pleckstrin domain protein 2)
- CCDC126 (coiled-coil domain containing 126)
- TUBA1A (tubulin alpha 1a)
- LOC100379224
- FUZ (fuzzy planar cell polarity protein)
- PDCL2 (phosducin like 2)
- CHRNB2 (cholinergic receptor nicotinic beta 2 subunit)
- ASPRV1 (aspartic peptidase retroviral like 1)
- SIRPD (signal regulatory protein delta)
- PCDH12 (protocadherin 12)
- ECH1 (enoyl-CoA hydratase 1)
- ARHGAP4 (Rho GTPase activating protein 4)
- LOC339352
- ZNF579 (zinc finger protein 579)
- GRIK1 (glutamate ionotropic receptor kainate type subunit 1)
- STAT3 (signal transducer and activator of transcription 3)
- ZNF14 (zinc finger protein 14)
- ZNF566 (zinc finger protein 566)
- RARB (retinoic acid receptor beta)
- LINC00029 (long independently transcribed non-coding RNA 29)
- RGL4 (ral guanine nucleotide dissociation stimulator like 4)
- PNRC1 (proline rich nuclear receptor coactivator 1)
- RFNG (RFNG O-fucosylpeptide 3-beta-N-acetylglucosaminyltransferase)
- PRSS30P (serine protease 30, pseudogene)
- ZNF765 (zinc finger protein 765)
- SLC6A12 (solute carrier family 6 member 12)
- RBMY2FP (RNA binding motif protein Y-linked family 2 member F, pseudogene)
- SCARNA17 (small Cajal body-specific RNA 17)
- SDHAF4 (succinate dehydrogenase complex assembly factor 4)
- LINC00305 (long independently transcribed non-coding RNA 305)
- LIMS2 (LIM zinc finger domain containing 2)
- TFF1 (trefoil factor 1)
- NUPR1 (nuclear protein 1, transcriptional regulator)
- ANKRD10 (ankyrin repeat domain 10)
- LOC100505797
- NEK11 (NIMA related kinase 11)
- ARHGEF25 (Rho guanine nucleotide exchange factor 25)
- DPY19L2P3 (DPY19L2 pseudogene 3)
- NR2E1 (nuclear receptor subfamily 2 group E member 1)
- EGR2 (early growth response 2)
- RNF187 (ring finger protein 187)
- STAT5B (signal transducer and activator of transcription 5B)
- OR2L2 (olfactory receptor family 2 subfamily L member 2)
- CRNDE (colorectal neoplasia differentially expressed)
- CACNA1A (calcium voltage-gated channel subunit alpha1 A)
- MARCKSL1 (MARCKS like 1)
- ACTL6B (actin like 6B)
- CAMK1 (calcium/calmodulin dependent protein kinase I)
- CYP2R1 (cytochrome P450 family 2 subfamily R member 1)
